Organism: Homo sapiens
Source: Enrichr library DisGeNET
Set type: genes associated with a disease
Resource: https://www.disgenet.org

Genes (237):
STX1A, XRCC1, NDN, ACSM3, TRH, ADRB2, UCP1, SH2B1, ENO2, TMBIM4, A2M, CD36, APOA5, MYLIP, F5, NMU, CD14, SLC27A1, SLC2A1, NOS3, ABCA1, LIPG, WDHD1, BMAL1, RPL7P9,
MTRR, IRS2, PNPLA3, MTNR1B, CCL3, RETN, PCSK1, FOSB, TGFB1, BMPR1A, GPT, PPARG, SLC51B, TNFRSF1A, CD59, PLIN1, SIM1, THADA, SNRPN, SERPINE1, IGFBP3, ADRB3, GLP1R, IL18, GIPR,
NDC80, PSMD9, CCN4, MTHFR, SELENBP1, PRG4, RNU1-1, GOT2, ABCA4, HHEX, FABP2, ADIPOR2, SGCE, PPARA, LIPE, LIPC, APOE, GAD1, LBP, CETP, COMT, CPT1A, CD163, CXCR4, RBP4,
ADRA2B, CRLS1, EGR1, CCL13, GCKR, FAAH, CCHCR1, LEP, CYP2C19, NR3C1, PON1, RPTOR, IL1B, NCF1, MUL1, IL10, TGFB2, PON2, IRS1, IL1R1, FAS, ABCC8, LEPR, NPC1, HTR2A,
APEX1, HES1, EDN1, FGF21, MIR146B, CYP19A1, TRPV1, BLK, INSR, DRD2, MMP2, ICAM1, AGT, COBLL1, FAT1, SLC6A4, HFE, OLR1, CYP17A1, ESR2, IL6, UCP2, TLR2, BRAF, AGTR1,
ANXA6, TCF7, GHSR, H6PD, IGF2, FASN, ADCY3, BMPR2, LPA, PTGS2, PEG10, ADIPOQ, CDK8, ACE2, GHRL, SPP1, LPL, CHPT1, COL6A3, APOC3, ADAM28, PGR, ADIPOR1, MPO, AVPR1A,
MC4R, NFKB1, CRY2, RGS2, ENPP1, DBP, CCL5, MAOA, TNF, PCSK9, CPT2, MMP9, SLC27A2, SCARB1, IGF1, APOA1, HNF1A, LCN2, STK39, RPS6KA3, GRAP2, SELE, CLOCK, PRKN, CCL2,
JPH3, HLA-DQA1, FFAR1, ARG1, TLR4, GH1, PPM1K, LGALS3, ATP13A4, LDLR, PRL, ALB, NPY, EEF1A1P11, HMGA2, PDC, SAT1, PCSK7, UCP3, ABCG2, AHSG, PTER, HAMP, MEG3, THBS1,
IGF2BP2, ACE, TCF7L2, ANKK1, CBLL2, INSIG2, FTO, ESR1, CHRNA2, H2AX, AGRP, AURKA, CHDH, SIRT1, ABO, CRP, AR, TAS1R2, TAS2R38, PPARD, LCT, CAT, APOB, IL1RN, BDNF,
SDCCAG8, TP53, POMC, SHBG, AVPR1B, IGSF1, VLDLR, PTX3, TNFRSF1B, RPGRIP1L, MC3R, VEGFA

Set: Overweight
